Organism: Arabidopsis thaliana
Source: miEAA, miRBase Pubmed precursor

microRNAs (9):
ath-MIR420, ath-MIR426, ath-MIR418, ath-MIR414, ath-MIR417, ath-MIR416, ath-MIR413, ath-MIR415, ath-MIR419

microRNA set: 16669754
